facioscapulohumeral muscular dystrophy 2
Homo sapiens, Rat Genome Database disease ontology annotations

A facioscapulohumeral muscular dystrophy that has material basis in digenic inheritance of a heterozygous mutation in the SMCHDI gene on 18p11.32 and a haplotype on chromosome 4 that is permissive for DUX4 expression.

Identifier: DOID:0111193
Synonyms: facioscapulohumeral muscular dystrophy 1B; facioscapulohumeral muscular dystrophy 2, digenic; facioscapulohumeral muscular dystrophy, type 1B; facioscapulohumeral muscular dystrophy, type 2; FSHD1B; FSHD2
Parent terms: is a digenic disease; is a facioscapulohumeral muscular dystrophy
Evidence codes: EXP inferred from experiment; IAGP association of genotype and phenotype

Genes annotated directly (7):
- ADSS1 (adenylosuccinate synthase 1): IAGP from ClinVar PMID:25741868
- DYSF (dysferlin): IAGP from ClinVar PMID:25741868
- PURA (purine rich element binding protein A): IAGP from ClinVar PMID:25741868
- RTN2 (reticulon 2): IAGP from ClinVar PMID:25741868
- RYR1 (ryanodine receptor 1): IAGP from ClinVar PMID:23826317
- SMCHD1 (structural maintenance of chromosomes flexible hinge domain containing 1): EXP from CTD PMID:23143600; IAGP from ClinVar; IAGP from OMIM; 8 more
- TK2 (thymidine kinase 2): IAGP from ClinVar PMID:12682338
